Organism: Gallus gallus
Source: miRDB v6.0
Method: targets predicted by MirTarget, scored from 50 to 100; a score above 80 is most likely real

Predicted targets, score 80 to 90 (33):
- AK5 (adenylate kinase 5)
- ALMS1 (ALMS1, centrosome and basal body associated protein)
- BAZ2B (bromodomain adjacent to zinc finger domain 2B)
- BDNF (brain derived neurotrophic factor)
- BRCC3 (BRCA1/BRCA2-containing complex subunit 3)
- C1QTNF7 (C1q and TNF related 7)
- CBX6 (chromobox 6)
- CHD1 (chromodomain helicase DNA binding protein 1Z)
- CNKSR2 (connector enhancer of kinase suppressor of Ras 2)
- DHTKD1 (dehydrogenase E1 and transketolase domain containing 1)
- EBF2 (EBF transcription factor 2)
- GALNT1 (polypeptide N-acetylgalactosaminyltransferase 1)
- HOOK3 (hook microtubule tethering protein 3)
- KIAA2013 (KIAA2013)
- KIF1B (kinesin family member 1B)
- KLHL29 (kelch like family member 29)
- LOC418423 (uncharacterized LOC418423)
- MAP3K9 (mitogen-activated protein kinase kinase kinase 9)
- MMACHC (methylmalonic aciduria (cobalamin deficiency) cblC type, with homocystinuria)
- MRPS11 (mitochondrial ribosomal protein S11)
- NRP2 (neuropilin 2)
- OSBP2 (oxysterol binding protein 2)
- OSBPL3 (oxysterol binding protein like 3)
- PANK4 (pantothenate kinase 4)
- PIK3CG (phosphatidylinositol-4,5-bisphosphate 3-kinase catalytic subunit gamma)
- PODXL2 (podocalyxin like 2)
- SMOX (spermine oxidase)
- TSHZ2 (teashirt zinc finger homeobox 2)
- USP12 (ubiquitin specific peptidase 12)
- VWA9 (von Willebrand factor A domain containing 9)
- WDR53 (WD repeat domain 53)
- YWHAZ (tyrosine 3-monooxygenase/tryptophan 5-monooxygenase activation protein zeta)
- ZBTB43 (zinc finger and BTB domain containing 43)

Predicted targets, score 90 to 100 (9):
- WDR26 (WD repeat domain 26)
- ERN1 (endoplasmic reticulum to nucleus signaling 1)
- CLTC (clathrin heavy chain)
- FER1L4 (fer-1 like family member 4, pseudogene)
- SOS1 (SOS Ras/Rac guanine nucleotide exchange factor 1)
- C1S (complement C1s)
- CDC42BPA (CDC42 binding protein kinase alpha)
- SPAG9 (sperm associated antigen 9)
- TMEM169 (transmembrane protein 169)

Transcript models since retired from RefSeq, score 80 or more (42):
XM_003642612, XM_004944983, XM_015275714, XM_015276224, XM_015283508, XM_015283509, XM_015283510, XM_015283511, XM_015283512, XM_015283514, XM_015283515, XM_015283520, XM_015284687, XM_015284688, XM_015284689, XM_015284690, XM_015284736, XM_015284737, XM_015285053, XM_015285054, XM_015285055, XM_015286149, XM_015286151, XM_015286152, XM_015286154,
XM_015290136, XM_015290139, XM_015290140, XM_015290143, XM_015290144, XM_015290145, XM_015290147, XM_015295540, XM_015295541, XM_015295542, XM_015295543, XM_015295544, XM_015295547, XM_015295548, XM_416699, XM_419550, XM_420778

microRNA: gga-miR-6569-5p
